# premeiotic germ cell of ovary

Organism: Mus musculus
Source: Alliance of Genome Resources curated wild-type expression
Aspect: anatomical structure

Genes expressed here (5):
- Spag1 (sperm associated antigen 1): (TS28, immunohistochemistry) PMID:27053660
- Stra8 (stimulated by retinoic acid gene 8): (TS22, immunohistochemistry) PMID:26742488
- Tgfbr3 (transforming growth factor, beta receptor III): (TS21, immunohistochemistry) PMID:18236212; (TS22, immunohistochemistry) PMID:18236212
- Pou5f1 (POU domain, class 5, transcription factor 1): (TS22, immunohistochemistry) PMID:26742488
- Rhox13 (reproductive homeobox 13): (TS21, immunohistochemistry) PMID:22190708

Identifier: EMAPA:28971
Parent terms: is a germ cell of ovary
